Organism: Homo sapiens
Source: Gene Ontology annotations
Aspect: biological process
Evidence codes: IMP mutant phenotype

Genes annotated directly (1):
- TBX18 (T-box transcription factor 18): involved in, IMP PMID:23242162

GO term: sinoatrial node cell fate commitment
The commitment of cells to sinoatrial (SA) node cell fates and their capacity to differentiate into SA node cells. SA node cells are pacemaker cells that are found in the sinoatrial node.
Identifier: GO:0060930
Synonyms: SA node cell commitment; SAN cell commitment
Parent terms: is a cardiac pacemaker cell fate commitment; part of sinoatrial node cell differentiation
